# Epidermolysis Bullosa, Junctional

Organism: Homo sapiens
Source: Comparative Toxicogenomics Database

Marker or mechanism genes (4):
- ITGB4 (integrin subunit beta 4): PMID 7545057
- LAMA3 (laminin subunit alpha 3): PMID 12915477
- LAMB3 (laminin subunit beta 3): OMIM 226700
- LAMC2 (laminin subunit gamma 2): OMIM 226700

Identifier: MESH:D016109
